Myopia (part 2 of 2)
Homo sapiens, Human Phenotype Ontology gene annotations

An abnormality of refraction characterized by the ability to see objects nearby clearly, while objects in the distance appear blurry.

Identifier: HP:0000545
Synonyms: Close sighted; Near sighted; Near sightedness; Nearsightedness
Parent terms: is a Abnormality of refraction
Child terms with annotated genes: High myopia (110); Mild myopia (10); Moderate myopia (9)

Genes with this phenotype in their diseases, continued:
- MPLKIP: Trichothiodystrophy (ORPHA:33364, occasional)
- MSL2: Karayol-Borroto-Haghshenas neurodevelopmental syndrome (OMIM:620985, 2/2)
- MSX2: craniosynostosis 2 (OMIM:604757, occasional)
- MYO1H: central hypoventilation syndrome, congenital, 2, and autonomic dysfunction (OMIM:619482, 1/3)
- MYO5A: Neuroectodermal melanolysosomal disease (ORPHA:33445, frequent)
- MYO7A (myosin VIIA): Usher syndrome type 2 (ORPHA:231178, frequent)
- MYOC: glaucoma 1, open angle, A (OMIM:137750); Congenital glaucoma (ORPHA:98976, occasional)
- MYT1L: MYT1L-related developmental delay-intellectual disability-obesity syndrome (ORPHA:647799, very rare)
- NALCN: Congenital limbs-face contractures-hypotonia-developmental delay syndrome (ORPHA:562528, very rare)
- NBAS: short stature-optic atrophy-Pelger-Huët anomaly syndrome (OMIM:614800, 12/34)
- NCF1: Williams syndrome (ORPHA:904, occasional)
- NDP: Retinopathy of prematurity (ORPHA:90050, occasional)
- NDRG1: Charcot-Marie-Tooth disease type 4D (OMIM:601455, 1/2)
- NDUFB11 (NADH:ubiquinone oxidoreductase subunit B11): linear skin defects with multiple congenital anomalies 3 (OMIM:300952, 1/2)
- NEDD4L: periventricular nodular heterotopia 7 (OMIM:617201, 1/7)
- NFIX: Marshall-Smith syndrome (OMIM:602535, 9/18); 19p13.3 microduplication syndrome (ORPHA:447980, frequent)
- NHEJ1: Microphthalmia/Coloboma 13 (OMIM:620968, 1/1)
- NIPBL: Cornelia de Lange syndrome 1 (OMIM:122470, 5/26); Cornelia de Lange syndrome (ORPHA:199, frequent)
- NONO: intellectual developmental disorder, X-linked, syndromic 34 (OMIM:300967, 2/3); Macrocephaly-intellectual disability-left ventricular non compaction syndrome (ORPHA:466791, frequent)
- NOS3: Moyamoya Disease 8 (OMIM:621469, 1/1)
- NOTCH2: Hajdu-Cheney syndrome (ORPHA:955, occasional)
- NPAP1: Prader-Willi syndrome (OMIM:176270, occasional)
- NPR3: Boudin-Mortier syndrome (OMIM:619543, 1/4)
- NR2F1: Optic atrophy-intellectual disability syndrome (ORPHA:401777, very rare)
- NR6A1: oculovertebral syndrome (OMIM:621277, 3/3)
- NRAS: Noonan syndrome 6 (OMIM:613224, 3/11)
- NSD1: Sotos syndrome (ORPHA:821, very rare); 5q35 microduplication syndrome (ORPHA:228415, frequent)
- NT5C2: Autosomal recessive spastic paraplegia type 45 (ORPHA:320396, occasional); hereditary spastic paraplegia 45 (OMIM:613162)
- OAT: Gyrate atrophy of choroid and retina (ORPHA:414, very frequent); ornithine aminotransferase deficiency (OMIM:258870)
- OCA2 (OCA2 melanosomal transmembrane protein): oculocutaneous albinism type 2 (OMIM:203200)
- OPN1LW: Blue cone monochromatism (ORPHA:16, frequent); blue cone monochromacy (OMIM:303700)
- OPN1MW: Blue cone monochromatism (ORPHA:16, frequent); blue cone monochromacy (OMIM:303700)
- OPTN: glaucoma 1, open angle, E (OMIM:137760)
- OTX2: Severe early-childhood-onset retinal dystrophy (ORPHA:364055, occasional)
- PACS1: Schuurs-Hoeijmakers syndrome (OMIM:615009)
- PACS2: developmental and epileptic encephalopathy, 66 (OMIM:618067, 3/14)
- PAK2: Knobloch syndrome (ORPHA:1571, very frequent)
- PAN2 (poly(A) specific ribonuclease subunit PAN2): developmental delay with variable cardiac and renal congenital anomalies and dysmorphic facies (OMIM:621384, 1/1)
- PAX2: Renal coloboma syndrome (ORPHA:1475, frequent)
- PCYT1A: spondylometaphyseal dysplasia-cone-rod dystrophy syndrome (OMIM:608940, 2/4)
- PDE6C: Achromatopsia (ORPHA:49382, frequent)
- PDE6H: Achromatopsia (ORPHA:49382, frequent)
- PDZD7: Usher syndrome type 2 (ORPHA:231178, frequent)
- PDZD8: intellectual developmental disorder with autism and dysmorphic facies (OMIM:620021, 2/4)
- PEX11B: peroxisome biogenesis disorder 14B (OMIM:614920, 1/1)
- PIGA: multiple congenital anomalies-hypotonia-seizures syndrome 2 (OMIM:300868, 1/1)
- PIGT: Intellectual disability-seizures-hypophosphatasia-ophthalmic-skeletal anomalies syndrome (ORPHA:369837, occasional)
- PIK3CA: Cowden syndrome 5 (OMIM:615108)
- PIK3R1: SHORT syndrome (OMIM:269880, 1/5)
- PLOD1: Ehlers-Danlos syndrome, kyphoscoliotic type 1 (OMIM:225400); Kyphoscoliotic Ehlers-Danlos syndrome due to lysyl hydroxylase 1 deficiency (ORPHA:1900, occasional)
- PLOD3 (procollagen-lysine,2-oxoglutarate 5-dioxygenase 3): bone fragility with contractures, arterial rupture, and deafness (OMIM:612394, 1/1)
- PMM2: PMM2-CDG (ORPHA:79318, occasional)
- PNPLA6: Trichomegaly-retina pigmentary degeneration-dwarfism syndrome (ORPHA:3363, occasional)
- POGZ: intellectual disability-microcephaly-strabismus-behavioral abnormalities syndrome (OMIM:616364, 8/43); White-Sutton syndrome (ORPHA:468678, occasional)
- POLR1C: leukodystrophy, hypomyelinating, 11 (OMIM:616494, 3/8)
- POLR3A: Tremor-ataxia-central hypomyelination syndrome (ORPHA:447896, frequent); Wiedemann-Rautenstrauch syndrome (ORPHA:3455, frequent); leukodystrophy, hypomyelinating, 7, with or without oligodontia and/or hypogonadotropic hypogonadism (OMIM:607694)
- POLR3B: leukodystrophy, hypomyelinating, 8, with or without oligodontia and/or hypogonadotropic hypogonadism (OMIM:614381, 3/4); leukodystrophy, hypomyelinating, 7, with or without oligodontia and/or hypogonadotropic hypogonadism (OMIM:607694)
- POMGNT1: Muscle-eye-brain disease (ORPHA:588, very frequent); Congenital muscular dystrophy with cerebellar involvement (ORPHA:370959, occasional); muscular dystrophy-dystroglycanopathy (congenital with brain and eye anomalies), type A3 (OMIM:253280, 2/2); 1 more
- POMK: Congenital muscular dystrophy with cerebellar involvement (ORPHA:370959, occasional)
- POMT1: Muscle-eye-brain disease (ORPHA:588, very frequent); muscular dystrophy-dystroglycanopathy (congenital with brain and eye anomalies), type A1 (OMIM:236670); Congenital muscular dystrophy with intellectual disability (ORPHA:370968, occasional); 2 more
- POMT2: Muscle-eye-brain disease (ORPHA:588, very frequent); muscular dystrophy-dystroglycanopathy (congenital with brain and eye anomalies), type A1 (OMIM:236670); Congenital muscular dystrophy with intellectual disability (ORPHA:370968, occasional); 3 more
- PPP1R21: neurodevelopmental disorder with hypotonia, facial dysmorphism, and brain abnormalities (OMIM:619383, 1/3)
- PPP2R5C: Houge-Janssens syndrome 4 (OMIM:621185, 2/26)
- PPP2R5D (protein phosphatase 2 regulatory subunit B'delta): Houge-Janssens syndrome 1 (OMIM:616355, 1/4)
- PRDM5: brittle cornea syndrome 2 (OMIM:614170, 7/8)
- PRPH2: Severe early-childhood-onset retinal dystrophy (ORPHA:364055, occasional)
- PRPS1: Severe phosphoribosylpyrophosphate synthetase superactivity (ORPHA:411543, very rare); phosphoribosylpyrophosphate synthetase superactivity (OMIM:300661, 1/1)
- PRR12: neuroocular syndrome 1 (OMIM:619539, 2/3)
- PSAP: Atypical Gaucher disease due to saposin C deficiency (ORPHA:309252, occasional)
- PSMD12: 17q24.2 microdeletion syndrome (ORPHA:529962, frequent)
- PTBP1: STAD syndrome (OMIM:621495, 5/24)
- PTEN: Proteus-like syndrome (ORPHA:2969, very frequent); Cowden syndrome (ORPHA:201, occasional); Cowden syndrome 1 (OMIM:158350)
- PTPN11: Noonan syndrome 1 (OMIM:163950)
- PUF60: Intellectual disability-cardiac anomalies-short stature-joint laxity syndrome (ORPHA:508498, occasional)
- PURA: PURA-related severe neonatal hypotonia-seizures-encephalopathy syndrome due to a point mutation (ORPHA:438216, occasional)
- PWAR1: Prader-Willi syndrome (OMIM:176270, occasional)
- PWRN1: Prader-Willi syndrome (OMIM:176270, occasional)
- RAD21: Cornelia de Lange syndrome (ORPHA:199, frequent)
- RAI1 (retinoic acid induced 1): Smith-Magenis syndrome (ORPHA:819, frequent); Smith-Magenis syndrome (OMIM:182290, 1/2)
- RBM10: TARP syndrome (ORPHA:2886, occasional)
- RECQL4: Baller-Gerold syndrome (OMIM:218600)
- RERE: RERE-related neurodevelopmental syndrome (ORPHA:494344, occasional)
- RFC2: Williams syndrome (ORPHA:904, occasional)
- RFC4: Morimoto-Ryu-Malicdan neuromuscular syndrome (OMIM:621010, 1/1)
- RHOA (ras homolog family member A): ectodermal dysplasia with facial dysmorphism and acral, ocular, and brain anomalies (OMIM:618727, 4/7)
- RMRP: Cartilage-hair hypoplasia (ORPHA:175, frequent)
- RNF113A: Trichothiodystrophy (ORPHA:33364, occasional)
- RNU4-2: neurodevelopmental disorder with hypotonia, brain anomalies, distinctive facies, and absent language (OMIM:620851, 2/11)
- RNU5B-1: neurodevelopmental disorder with seizures and joint laxity (OMIM:621302, 4/9)
- RP1: retinitis pigmentosa 1 (OMIM:180100)
- RP2: retinitis pigmentosa 2 (OMIM:312600, 19/19)
- RPE65: Severe early-childhood-onset retinal dystrophy (ORPHA:364055, occasional)
- RPGR (retinitis pigmentosa GTPase regulator): X-linked cone-rod dystrophy 1 (OMIM:304020); Achromatopsia (ORPHA:49382, frequent)
- RPGRIP1: cone-rod dystrophy 13 (OMIM:608194, 1/1); Leber congenital amaurosis 6 (OMIM:613826, 2/3)
- RPL10: X-linked intellectual disability-cerebellar hypoplasia-spondylo-epiphyseal dysplasia syndrome (ORPHA:459070, occasional)
- SAG: Oguchi disease (ORPHA:75382, occasional)
- SETBP1: intellectual developmental disorder, autosomal dominant 29 (OMIM:616078, 3/29)
- SETD5: intellectual disability-facial dysmorphism syndrome due to SETD5 haploinsufficiency (OMIM:615761, 1/2)
- SHOC2: Noonan syndrome-like disorder with loose anagen hair 1 (OMIM:607721, 3/25)
- SKI: Shprintzen-Goldberg syndrome (ORPHA:2462, occasional); Shprintzen-Goldberg syndrome (OMIM:182212, 9/37)
- SLC12A6: Corpus callosum agenesis-neuronopathy syndrome (ORPHA:1496, occasional)
- SLC25A4: Congenital cataract-hypertrophic cardiomyopathy-mitochondrial myopathy syndrome (ORPHA:1369, frequent)
- SLC2A10: Arterial tortuosity syndrome (ORPHA:3342, occasional); arterial tortuosity syndrome (OMIM:208050, 6/15)
- SMAD2: Loeys-Dietz syndrome (ORPHA:60030, occasional)
- SMAD3: Loeys-Dietz syndrome (ORPHA:60030, occasional)
- SMARCA4 (SWI/SNF related BAF chromatin remodeling complex subunit ATPase 4): Coffin-Siris syndrome (ORPHA:1465, occasional)
- SMARCAL1: Schimke immuno-osseous dysplasia (OMIM:242900)
- SMARCB1: Coffin-Siris syndrome (ORPHA:1465, occasional)
- SMARCC2: Coffin-Siris syndrome (ORPHA:1465, occasional)
- SMARCD1: Coffin-Siris syndrome (ORPHA:1465, occasional)
- SMARCE1: Coffin-Siris syndrome (ORPHA:1465, occasional)
- SMC1A: Cornelia de Lange syndrome (ORPHA:199, frequent)
- SMC3: Cornelia de Lange syndrome 3 (OMIM:610759, 5/11); Cornelia de Lange syndrome (ORPHA:199, frequent)
- SNHG14: Prader-Willi syndrome (OMIM:176270, occasional)
- SNORD115-1: Prader-Willi syndrome (OMIM:176270, occasional)
- SNORD116-1: Prader-Willi syndrome (OMIM:176270, occasional)
- SNRPN: Prader-Willi syndrome due to translocation (ORPHA:177907, occasional)
- SON: ZTTK syndrome (ORPHA:500150, occasional)
- SOX10: PCWH syndrome (OMIM:609136, 1/3)
- SOX11: Coffin-Siris syndrome (ORPHA:1465, occasional)
- SOX4: Coffin-Siris syndrome (ORPHA:1465, occasional)
- SOX5: Developmental and speech delay due to SOX5 deficiency (ORPHA:313892, frequent); Lamb-Shaffer syndrome (OMIM:616803)
- SOX9: campomelic dysplasia (OMIM:114290, 1/5)
- SPATA7: Severe early-childhood-onset retinal dystrophy (ORPHA:364055, occasional)
- SPTSSA: spastic paraplegia 90B, autosomal recessive (OMIM:620417, 1/1)
- SRCAP (Snf2 related CREBBP activator protein): developmental delay, hypotonia, musculoskeletal defects, and behavioral abnormalities (OMIM:619595)
- STX1A: Williams syndrome (ORPHA:904, occasional)
- TAF1: intellectual developmental disorder, X-linked, syndromic 33 (OMIM:300966, 4/7)
- TARS1: Trichothiodystrophy (ORPHA:33364, occasional)
- TBC1D24: DOORS syndrome (ORPHA:79500, occasional)
- TBC1D7: macrocephaly/megalencephaly syndrome, autosomal recessive (OMIM:248000, 2/2)
- TBL2: Williams syndrome (ORPHA:904, occasional)
- TCF20: developmental delay with variable intellectual impairment and behavioral abnormalities (OMIM:618430)
- TCF4: Pitt-Hopkins syndrome (OMIM:610954); Pitt-Hopkins syndrome (ORPHA:2896, very frequent)
- TDO2 (tryptophan 2,3-dioxygenase): familial hypertryptophanemia (OMIM:600627)
- TEAD1: helicoid peripapillary chorioretinal degeneration (OMIM:108985)
- TEK: Congenital glaucoma (ORPHA:98976, occasional)
- TFAP2A: branchiooculofacial syndrome (OMIM:113620)
- TFAP2B: Char syndrome (ORPHA:46627, occasional)
- TFE3: intellectual developmental disorder, X-linked, syndromic, with pigmentary mosaicism and coarse facies (OMIM:301066, 1/2)
- TGFB2: Loeys-Dietz syndrome (ORPHA:60030, occasional)
- TGFB3: Loeys-Dietz syndrome (ORPHA:60030, occasional)
- TGFBR1: Loeys-Dietz syndrome (ORPHA:60030, occasional)
- TGFBR2: Loeys-Dietz syndrome (ORPHA:60030, occasional)
- THG1L: spinocerebellar ataxia, autosomal recessive 28 (OMIM:618800)
- THOC6: THOC6-related developmental delay-microcephaly-facial dysmorphism syndrome (OMIM:613680, 2/4)
- TIMM8A: deafness dystonia syndrome (OMIM:304700)
- TKFC: Congenital cataract-hypertrophic cardiomyopathy-mitochondrial myopathy syndrome (ORPHA:1369, frequent)
- TLK2 (tousled like kinase 2): intellectual developmental disorder, autosomal dominant 57 (OMIM:618050, 1/2)
- TMEM216: retinitis pigmentosa 98 (OMIM:620996, 7/7)
- TMEM270: Williams syndrome (ORPHA:904, occasional)
- TMEM63A (transmembrane protein 63A): leukodystrophy, hypomyelinating, 19, transient infantile (OMIM:618688, 3/4)
- TMEM94: intellectual developmental disorder with cardiac defects and dysmorphic facies (OMIM:618316)
- TNPO2: intellectual developmental disorder with hypotonia, impaired speech, and dysmorphic facies (OMIM:619556, 4/15)
- TRA2B: Ramond-Elliott neurodevelopmental syndrome (OMIM:621421, 1/10)
- TRAPPC11 (trafficking protein particle complex subunit 11): autosomal recessive limb-girdle muscular dystrophy type R18 (OMIM:615356, 2/8); Intellectual disability-hyperkinetic movement-truncal ataxia syndrome (ORPHA:369847, occasional)
- TRIT1: combined oxidative phosphorylation deficiency 35 (OMIM:617873)
- TRNT1: retinitis pigmentosa and erythrocytic microcytosis (OMIM:616959)
- TRPM1: congenital stationary night blindness 1C (OMIM:613216, 5/6)
- TSPAN7: intellectual developmental disorder, X-linked 58 (OMIM:300210, 1/1)
- TUB: retinal dystrophy and obesity (OMIM:616188, 1/1)
- TULP1: Leber congenital amaurosis 15 (OMIM:613843, 6/7)
- TWIST2: Ablepharon macrostomia syndrome (ORPHA:920, frequent)
- TYR (tyrosinase): oculocutaneous albinism type 1A (OMIM:203100)
- UBAP2L: neurodevelopmental disorder with impaired language, behavioral abnormalities, and dysmorphic facies (OMIM:620494, 2/2)
- UBE3A: Angelman syndrome (OMIM:105830)
- UBE3B: Oculocerebrofacial syndrome, Kaufman type (ORPHA:2707, frequent); oculocerebrofacial syndrome, Kaufman type (OMIM:244450)
- UCHL1: early-onset progressive neurodegeneration-blindness-ataxia-spasticity syndrome (OMIM:615491)
- UNC119: cone-rod dystrophy 24 (OMIM:620342, 1/2)
- USH2A: Usher syndrome type 2 (ORPHA:231178, frequent)
- USP7: Hao-Fountain syndrome due to 16p13.2 microdeletion (ORPHA:500055, occasional)
- USP9X: intellectual developmental disorder, X-linked 99, syndromic, female-restricted (OMIM:300968); X-linked female restricted facial dysmorphism-short stature-choanal atresia-intellectual disability (ORPHA:480880, occasional)
- VARS1: neurodevelopmental disorder with microcephaly, seizures, and cortical atrophy (OMIM:617802, 1/2)
- VCAN: Wagner disease (ORPHA:898, frequent); Wagner disease (OMIM:143200)
- VPS13B: Cohen syndrome (OMIM:216550, 11/11); Cohen syndrome (ORPHA:193, very frequent)
- VPS37D: Williams syndrome (ORPHA:904, occasional)
- WAC: Facial dysmorphism-developmental delay-behavioral abnormalities syndrome due to 10p11.21p12.31 microdeletion (ORPHA:284169, occasional); DeSanto-Shinawi syndrome due to WAC point mutation (OMIM:616708)
- WDR19: Cranioectodermal dysplasia (ORPHA:1515, occasional); asphyxiating thoracic dystrophy 5 (OMIM:614376, 1/1)
- WDR26: Intellectual disability-seizures-abnormal gait-facial dysmorphism syndrome (ORPHA:513456, occasional); Skraban-Deardorff syndrome (OMIM:617616, 2/13)
- WDR35: Cranioectodermal dysplasia (ORPHA:1515, occasional)
- WHRN: Usher syndrome type 2 (ORPHA:231178, frequent)
- XYLT1: XYLT1-CDG (ORPHA:370930, occasional)
- XYLT2: Spondylo-ocular syndrome (ORPHA:85194, occasional)
- YME1L1: optic atrophy 11 (OMIM:617302, 3/4)
- ZEB2 (zinc finger E-box binding homeobox 2): Mowat-Wilson syndrome due to a ZEB2 point mutation (ORPHA:261552, occasional); Mowat-Wilson syndrome due to monosomy 2q22 (ORPHA:261537, occasional)
- ZFX (zinc finger protein X-linked): intellectual developmental disorder, X-linked, syndromic 37 (OMIM:301118, 4/4)
- ZMYM3: intellectual developmental disorder, X-linked 112 (OMIM:301111, 1/1)
- ZNF408: exudative vitreoretinopathy 6 (OMIM:616468, 2/6)
- ZNF469: brittle cornea syndrome 1 (OMIM:229200)
- ZSWIM6: acromelic frontonasal dysostosis (OMIM:603671, 2/3); Acromelic frontonasal dysplasia (ORPHA:1827, occasional)

Genes in whose patients this phenotype was looked for and not seen (3):
- FEM1B : neurodevelopmental disorder with behavioral, ear, and skeletal abnormalities (OMIM:621263, 0/4)
- UBAP1L : Zeitz-Han retinal dystrophy (OMIM:621558, 0/1)
- EMILIN1 (elastin microfibril interfacer 1): arterial tortuosity-bone fragility syndrome (OMIM:620908, 0/3)

Further genes annotated to more specific terms (70):
- AHDC1 (AT-hook DNA binding motif containing 1)
- IRX5 (iroquois homeobox 5)
- KAT5 (lysine acetyltransferase 5)
- COL11A2 (collagen type XI alpha 2 chain)
- EFL1 (elongation factor like GTPase 1)
- ITGAV (integrin subunit alpha V)
- TTR (transthyretin)
- GZF1 (GDNF inducible zinc finger protein 1)
- HS6ST2 (heparan sulfate 6-O-sulfotransferase 2)
- ARR3 (arrestin 3)
- CYP4V2 (cytochrome P450 family 4 subfamily V member 2)
- NMNAT1 (nicotinamide nucleotide adenylyltransferase 1)
- POC1B (POC1 centriolar protein B)
- SMS (spermine synthase)
- RIN2 (Ras and Rab interactor 2)
- DOT1L (DOT1 like histone lysine methyltransferase)
- ADAMTSL4 (ADAMTS like 4)
- ADAMTS17 (ADAM metallopeptidase with thrombospondin type 1 motif 17)
- DAG1 (dystroglycan 1)
- TTLL5 (tubulin tyrosine ligase like 5)
- HCCS (holocytochrome c synthase)
- ASPH (aspartate beta-hydroxylase)
- SLC39A5 (solute carrier family 39 member 5)
- DOHH (deoxyhypusine hydroxylase)
- OFD1 (OFD1 centriole and centriolar satellite protein)
- TGFBI (transforming growth factor beta induced)
- GNB3 (G protein subunit beta 3)
- ADAMTS10 (ADAM metallopeptidase with thrombospondin type 1 motif 10)
- SLITRK6 (SLIT and NTRK like family member 6)
- TBC1D32 (TBC1 domain family member 32)
- ATP6V1E1 (ATPase H+ transporting V1 subunit E1)
- CLN3 (CLN3 lysosomal/endosomal transmembrane protein, battenin)
- TTC8 (tetratricopeptide repeat domain 8)
- ATP6V1A (ATPase H+ transporting V1 subunit A)
- PDE6B (phosphodiesterase 6B)
- P4HA2 (prolyl 4-hydroxylase subunit alpha 2)
- ELOVL4 (ELOVL fatty acid elongase 4)
- LRIT3 (leucine rich repeat, Ig-like and transmembrane domains 3)
- P3H2 (prolyl 3-hydroxylase 2)
- FEM1B (fem-1 homolog B)
- VPS50 (VPS50 subunit of EARP/GARPII complex)
- RAB28 (RAB28, member RAS oncogene family)
- ACBD6 (acyl-CoA binding domain containing 6)
- CRIPT (CXXC repeat containing interactor of PDZ3 domain)
- PPOX (protoporphyrinogen oxidase)
- H4C3 (H4 clustered histone 3)
- EFEMP1 (EGF-like fibulin extracellular matrix protein 1)
- DPH5 (diphthamide biosynthesis 5)
- CPSF1 (cleavage and polyadenylation specific factor 1)
- PRIMPOL (primase and DNA directed polymerase)
- UBAP1L (ubiquitin associated protein 1 like)
- ERBB3 (erb-b2 receptor tyrosine kinase 3)
- HERC1 (HECT and RLD domain containing E3 ubiquitin protein ligase family member 1)
- SCO2 (synthesis of cytochrome C oxidase 2)
- FBXO11 (F-box protein 11)
- MFSD8 (major facilitator superfamily domain containing 8)
- GLRA2 (glycine receptor alpha 2)
- MANF (mesencephalic astrocyte derived neurotrophic factor)
- NYX (nyctalopin)
- GPR179 (G protein-coupled receptor 179)
- FZD5 (frizzled class receptor 5)
- LRPAP1 (LDL receptor related protein associated protein 1)
- BAP1 (BRCA1 associated deubiquitinase 1)
- CFAP20 (cilia and flagella associated protein 20)
- H4C5 (H4 clustered histone 5)
- FLNA (filamin A)
- FGFR3 (fibroblast growth factor receptor 3)
- ZNF644 (zinc finger protein 644)
- BBS2 (Bardet-Biedl syndrome 2)
- NRL (neural retina leucine zipper)
